Organism: Homo sapiens
Source: ChEA3 tissue library, osteoblast
Content: genes co-expressed with the factor in samples of this tissue

Co-expressed genes (300):
ZBTB24, PCDHGC4, MCPH1, REPS1, PARN, RBBP5, ZNF551, SETMAR, ASTE1, USP22, CHD4, BNC2, POGK, NUP98, HDLBP, UTP20, COPA, ZSCAN12, NCBP1, RBM15B, CPSF2, SND1, KLF12, ATAD2B, FANCF,
ZBTB33, N4BP2, CCDC6, POLR3B, KAT14, ABCC4, PMS2, RUNX2, PXK, CHD1, TMED8, GCN1, LIG3, RP11-1415C14.3, ZNF280C, LINS1, SPIN1, NRIP1, TPP2, ZNF184, TARS1, TAF2, PDE7A, ZNF678, TMX2P1,
ACACA, NOL10, ZNF644, EIF2S3, MSL2, XPO4, CA13, MRPS31P4, CAMSAP1, C21orf91, TOMM70, CAPRIN1, DSE, GTF3C4, PRKAR2A, SEC31A, ATF7IP, FHIP1A, RPN1, PUS7L, CDC42, GRPEL2, FBXO21, SMARCAD1, ZNF324B,
PTP4A2, PBRM1, DHX57, OPA1, CSNK1G1, OBI1, ALMS1, CNN2, CDH11, HEATR1, RIF1, TET2, ZNF407, PAFAH1B2, RBM12, THADA, RLIM, POLR1A, SNX30, MGA, TIAM1, KDM4A, GPATCH2, PTPN13, LNX2,
ANAPC1, NONO, EPC2, NSD1, CCN4, GDI2, GABPB1, CNOT2, ZSCAN31, AQR, PDS5A, ZSCAN23, KCNK2, ZMYM4, MED13L, DDX6, TENM4, WDR36, UBR5, ZNF782, ZNF627, ICE1, THRAP3, NUDT11, ZNF587B,
CCDC150P1, FOXP1, MTMR4, DDI2, CADPS2, ZNF486, MIOS, ECPAS, FZD3, TAF4B, GLTPD2, ZNF484, PAPOLG, RIOX1, GXYLT2, PYGO1, FANCC, KDM5A, CAND1, ZNF518B, AC092835.2, CHD8, RNF34, TMEM33, ZNF398,
TXLNA, JAK1, TNPO3, RP11-598P20.3, BEND3, ZNF623, CFAP97, ZNF236, ANGPT2, RNF169, WDR33, DIP2B, SPECC1L, SMAD4, GPC6, ZZZ3, ABHD2, ATG2B, ASB7, AMBRA1, COX10, ARMCX5, MCM9, DCLK1, PAWR,
PPP4R1, KLHL8, UBE3C, FIP1L1, ZNF286A, CSNK1A1, MARCKS, CEP85L, KDM1A, SERPINH1, SENP1, ZNF8-ERVK3-1, ZFX, GAPVD1, USP45, BICC1, EGLN3P1, HEATR3, ZNF772, ZNF609, SMAD5, SPATA1, NBAS, ABCF2, TCF12,
DIS3, FOCAD, ADAM12, ARID2, TASOR2, G3BP1, INVS, ZNF658, TBC1D14, AC092881.1, AL109923.1, WDR5B, ZNF805, NBN, ZNF485, MED13, ZNF16, TGS1, SURF4, ATMIN, NOTCH2, TRIM33, NRAS, AC073052.1, EFNB1,
PPP6R3, ZNF792, EPHB4, MID1IP1, CCDC7, SLFN5, INO80, URB2, SH3BP4, RBM27, KRABD2, USP38, KPNA6, GNL3L, BCLAF1, RP11-40B20.1, FSBP, PALS2, ZNRF3, LRRC37A15P, CMTM6, SETDB1, HYCC1, UBE4A, SLC30A7,
RP11-177B4.1, TMED2, ZNF507, MSH3, CDK12, NUTM2B, KLHL11, DOCK1, TRAPPC8, RP11-613M10.8, PGBD2, SRBD1, UGGT1, ZNF252P, SOCS5, CSDE1, THUMPD1, CANX, ASAH2B, UBE4B, MED1, RPL4P6, FAM185A, RP11-1264N5.1, PAQR3,
FASTKD2, RBM12B, ZKSCAN2, MIB1, NBPF1, RP11-677M14.6, CAVIN1, AC006994.1, URI1, USP28, CTDSPL2, ZFAND4, PCDHGB9P, ZBED6, PYGB, FAM53B, SMO, ZNF879, ERCC6L2, RP11-23J9.7, RP11-124L9.1, USP9X, FBXW8, GJA1, CNOT1

Transcription factor: SMAD1 (SMAD family member 1)
